GO term: protein-membrane adaptor activity
Species: Schizosaccharomyces pombe
Database: Gene Ontology annotations
Description: The binding activity of a molecule that brings together a protein or a protein complex with a membrane, either via membrane lipid binding or by interacting with a membrane protein, to establish or maintain the localization of the protein, protein complex or organelle.
Identifier: GO:0043495
Synonyms: protein membrane adaptor; protein membrane adaptor activity
Parent terms: is a protein-macromolecule adaptor activity
Child terms with annotated genes: cytoskeletal protein-membrane anchor activity (15); spindle pole body-nuclear membrane anchor activity (3); centromere-nuclear envelope anchor activity (1); telomere-nuclear envelope anchor activity (2); chromatin-nuclear membrane anchor activity (3); protein-mitochondrial outer membrane tethering activity (1)
Aspect: molecular function
Evidence codes: EXP inferred from experiment; IBA biological aspect of ancestor; IC inferred by curator; IDA direct assay; IEA electronic annotation; IGI genetic interaction; IMP mutant phenotype; ISM sequence model; ISO sequence orthology; ISS sequence or structural similarity; NAS non-traceable author statement; TAS traceable author statement

Genes annotated directly (27):
- alg14 (UDP-GlcNAc transferase associated protein Alg14): enables, ISS (has input alg13); IBA
- arf6 (ADP-ribosylation factor-like protein Arf6): enables, IMP (has input cdr2; part of positive regulation of G2/M transition of mitotic cell cycle) PMID:34958661
- art1 (arrestin-related substrate adaptor for RhoGEF, Art1): enables, EXP (has input rgf3; occurs in cell division site) PMID:25473118
- atg2 (autophagy-associated protein Atg2): enables, EXP PMID:30911189; IBA
- cdr2 (serine/threonine protein kinase Cdr2): enables, EXP (happens during mitotic interphase; has input mid1; occurs in medial cortex; part of mitotic cytokinesis, division site positioning) PMID:19427212
- cpc2 (40S ribosomal protein RACK1): enables, IDA (part of cytosolic ribosome hibernation) PMID:39379376
- dpm3 (dolichol-phosphate mannosyltransferase subunit 3): enables, ISO (has input dpm1) PMID:10835346
- efr3 (protein efr3): enables, NAS (has input stt4; occurs in plasma membrane; part of phosphatidylinositol phosphate biosynthetic process)
- erg28 (Erg28 protein): enables, ISO (has input erg25); ISO (has input erg27); ISO (has input erg26)
- fis1 (protein Fis1): enables, TAS (has input mdv1; part of mitochondrial membrane fission) PMID:37590302
- hob1 (BAR adaptor protein Hob1): enables, ISM
- hob2 (protein hob2): enables, TAS PMID:34415038
- lam2 (guanyl-nucleotide exchange factor Lam2): enables, EXP (happens during cellular response to nitrogen starvation; has input gtr1; occurs in vacuolar membrane; part of negative regulation of TORC1 signaling) PMID:27227887; IBA
- mod5 (Tea1-anchoring protein Mod5): enables, IMP (has input tea1; occurs in cell cortex of cell tip; part of establishment or maintenance of bipolar cell polarity) PMID:12789340
- pex3 (peroxin-3 peroxisome import protein): enables, ISO PMID:32970792
- ras1 (GTPase Ras1): enables, IMP (has input byr2; occurs in plasma membrane) PMID:9514947
- sdh3 (succinate dehydrogenase cytochrome B subunit): enables, NAS (has input sdh2)
- slf1 (protein Slf1): enables, EXP (has input skb1; part of lateral cortical node assembly) PMID:25009287
- spd1 (ribonucleotide reductase (RNR) inhibitor): enables, IGI with suc22 (has input suc22; occurs in nucleus) PMID:12695334; IBA
- SPOM_SPCC16C4.04 (uncharacterized protein): enables, ISO (part of protein import into peroxisome matrix)
- tcb1 (tricalbin, C2 domain protein (phospholipid binding) ER-plasma membrane tethering protein Tcb1): enables, IC
- tcb2 (tricalbin, C2 domain protein (phospholipid binding) ER-plasma membrane tethering protein Tcb2): enables, IC
- tcb3 (tricalbin): enables, IC
- tea1 (cell end marker Tea1): enables, IMP (has input tea3) PMID:12007420; IBA
- tim18 (TIM22 inner membrane protein import complex and succinate dehydrogenase (SDH) anchor subunit Tim18): enables, NAS (has input sdh2; part of tricarboxylic acid cycle); NAS (has input sdh2; part of mitochondrial electron transport, succinate to ubiquinone)
- trs120 (TRAPP complex subunit Trs120): enables, EXP PMID:41144523
- vac8 (protein Vac8): enables, IEA; IBA

Genes annotated directly: enables, IBA (13):
tea3 scs22 SPOM_SPBC776.06C sad1 vps8 sec16 atg14 get1 spd2 scs2 mug56 SPOM_SPAC23G3.05C vps41

Further genes annotated to more specific terms (23):
amo1, arp1, blt1, bqt3, bqt4, bzz1, cdc15, cut11, end4, ent1, fic1, hob3, imp2, jnm1, kms2, lem2, man1, mid1, mto1, mto2, mug5, num1, SPOM_SPBC11C11.06C
